Organism: Saccharomyces cerevisiae
Source: YeastEnrichr library GO Biological Process 2018
Set type: genes annotated to a Gene Ontology biological process

Genes (18):
BMH1 BMH2 CHK1 DOT1 DUN1 GCN2 GLC7 HUG1 LCD1 MEC3 PIN4 PTC2 RAD17 RAD24 RAD53 RAD9 RCK1 TSA1

Gene set: DNA damage checkpoint (GO:0000077)
